Set: ciliopathy
Species: Homo sapiens
Database: Harmonizome dataset GeneRIF Biological Term Annotations
Description: Conditions caused by abnormal CILIA movement in the body, usually causing KARTAGENER SYNDROME, chronic respiratory disorders, chronic SINUSITIS, and chronic OTITIS. Abnormal ciliary beating is likely due to defects in any of the 200 plus ciliary proteins, such as missing motor enzyme DYNEIN arms. (Experimental Factor Ontology, EFO_0003900)
Set type: biological term
Association: gene-biological term associations from literature-supported statements describing functions of genes
Measurement: association by literature curation

Genes (20):
- IQCB1 (IQ motif containing B1)
- OCRL (OCRL inositol polyphosphate-5-phosphatase)
- NPHP3 (nephrocystin 3)
- CSPP1 (centrosome and spindle pole associated protein 1)
- FAM161A (FAM161 centrosomal protein A)
- FLCN (folliculin)
- POC1A (POC1 centriolar protein A)
- TMEM216 (transmembrane protein 216)
- CEP290 (centrosomal protein 290)
- TCTN2 (tectonic family member 2)
- SDCCAG8 (SHH signaling and ciliogenesis regulator SDCCAG8)
- TTC21B (tetratricopeptide repeat domain 21B)
- IFT140 (intraflagellar transport 140)
- TBC1D32 (TBC1 domain family member 32)
- SCLT1 (sodium channel and clathrin linker 1)
- IFT88 (intraflagellar transport 88)
- DYNC2H1 (dynein cytoplasmic 2 heavy chain 1)
- ATXN10 (ataxin 10)
- TMEM138 (transmembrane protein 138)
- INVS (inversin)
